# intramolecular transferase activity

Organism: Gallus gallus
Source: Gene Ontology annotations
Aspect: molecular function
Evidence codes: IEA electronic annotation

Catalysis of the transfer of a functional group from one position to another within a single molecule.

Genes annotated directly (2):
- LMBR1 (limb development membrane protein 1): enables, IEA
- MUT (methylmalonyl-CoA mutase): enables, IEA

Further genes annotated to more specific terms (23):
- TRUB2 (TruB pseudouridine synthase family member 2)
- PUSL1 (pseudouridylate synthase-like 1)
- PGAM1 (phosphoglycerate mutase 1)
- PMM1 (phosphomannomutase 1)
- BPGM (bisphosphoglycerate mutase)
- PGM2 (phosphoglucomutase 2)
- PGM3 (phosphoglucomutase 3)
- RPUSD4 (RNA pseudouridylate synthase domain containing 4)
- PMM2 (phosphomannomutase 2)
- PGM1 (phosphoglucomutase 1)
- DKC1 (dyskerin pseudouridine synthase 1)
- RPUSD1 (RNA pseudouridylate synthase domain containing 1)
- PGM2L1 (phosphoglucomutase 2 like 1)
- RPUSD2 (RNA pseudouridylate synthase domain containing 2)
- PUS7L (pseudouridylate synthase 7 like)
- PGM5 (phosphoglucomutase 5)
- A0A8V0ZNS1
- PUS3 (pseudouridylate synthase 3)
- PUS10 (pseudouridylate synthase 10)
- PUS1 (pseudouridylate synthase 1)
- RPUSD3 (RNA pseudouridylate synthase domain containing 3)
- A0A8V0ZRA9
- PUS7 (pseudouridine synthase 7)

Identifier: GO:0016866
Synonyms: mutase activity
Parent terms: is a isomerase activity
Child terms with annotated genes: methylmalonyl-CoA mutase activity (1); pseudouridine synthase activity (14); intramolecular phosphotransferase activity (9); oxidosqualene cyclase activity (1)
